# Chd1

Organism: Mus musculus
Source: miEAA, TransmiR Transcription factors precursor

microRNAs (35):
- mmu-mir-5113
- mmu-mir-6418
- mmu-mir-7649
- mmu-mir-707
- mmu-mir-101c
- mmu-mir-1970c
- mmu-mir-12193
- mmu-mir-6913
- mmu-mir-698
- mmu-mir-7082
- mmu-mir-7020
- mmu-mir-6979
- mmu-mir-7048
- mmu-mir-6236
- mmu-mir-142a
- mmu-mir-1894
- mmu-mir-7081
- mmu-mir-8102
- mmu-mir-210
- mmu-mir-7668
- mmu-mir-8108
- mmu-mir-12191
- mmu-mir-22
- mmu-mir-5623
- mmu-mir-7000
- mmu-mir-5136
- mmu-mir-1198
- mmu-mir-5617
- mmu-mir-7017
- mmu-mir-6988
- mmu-mir-1843a
- mmu-mir-7038
- mmu-mir-7088
- mmu-mir-7008
- mmu-mir-5620
